Organism: Homo sapiens
Source: CellMarker 2.0
Tissue: Undefined
Condition: normal

Marker genes (13):
- TREM2 (triggering receptor expressed on myeloid cells 2): experiment (PMID 33712570)
- P2X7R: company (PMID )
- CX3CR1 (C-X3-C motif chemokine receptor 1): company (PMID ); experiment (PMID 33712570)
- TMEM119 (transmembrane protein 119): experiment (PMID 32221280)
- CD68 (CD68 molecule): company (PMID )
- F4/80: company (PMID )
- ITGAM (integrin subunit alpha M): company (PMID )
- P2RY12 (purinergic receptor P2Y12): company (PMID ); experiment (PMID 33712570)
- PTPRC (protein tyrosine phosphatase receptor type C): reported as CD45; company (PMID )
- C5AR1 (complement C5a receptor 1): reported as CD88; company (PMID )
- AIF1 (allograft inflammatory factor 1): review (PMID 31835035)
- CD40 (CD40 molecule): company (PMID )
- SPI1 (Spi-1 proto-oncogene): reported as PU.1; experiment (PMID 33712570)

Cell type: Microglial cell, Undefined
Cell Ontology: CL:0000129
Papers: Cross-Species Single-Cell Analysis Reveals Divergence of the Primate Microglia Program. Cell 2019 (PMID 31835035) | Human iPSC-derived mature microglia retain their identity and functionally integrate in the chimeric mouse brain. Nature communications 2020 (PMID 32221280) | Integration of Alzheimer's disease genetics and myeloid genomics identifies disease risk regulatory elements and genes. Nature communications 2021 (PMID 33712570)
